# LOSATUXIZUMAB VEDOTIN

Organism: Homo sapiens
Source: Harmonizome dataset DGIdb Drug Targets 2026
Set type: drug
Association: protein-drug associations by data aggregation and curation
Measurement: association by data aggregation

Genes (16):
- TUBA1C (tubulin alpha 1c)
- TUBB2B (tubulin beta 2B class IIb)
- TUBA3E (tubulin alpha 3e)
- TUBA3C (tubulin alpha 3c)
- TUBB4A (tubulin beta 4A class IVa)
- TUBA4A (tubulin alpha 4a)
- TUBB3 (tubulin beta 3 class III)
- TUBB6 (tubulin beta 6 class V)
- TUBB8 (tubulin beta 8 class VIII)
- TUBA1B (tubulin alpha 1b)
- TUBA1A (tubulin alpha 1a)
- TUBB4B (tubulin beta 4B class IVb)
- TUBB2A (tubulin beta 2A class IIa)
- TUBB1 (tubulin beta 1 class VI)
- TUBB (tubulin beta class I)
- EGFR (epidermal growth factor receptor)

Link: https://dgidb.org/results?searchType=drug&searchTerms=LOSATUXIZUMAB VEDOTIN
